N-acylneuraminate-9-phosphate synthase activity
Canis lupus familiaris, Gene Ontology annotations

Catalysis of the reaction: H2O + phosphoenolpyruvate + N-acyl-D-mannosamine 6-phosphate = phosphate + N-acylneuraminate 9-phosphate.

Identifier: GO:0047444
Synonyms: N-acetylneuraminic acid phosphate synthase activity
Parent terms: is a transferase activity, transferring alkyl or aryl (other than methyl) groups
Aspect: molecular function
Evidence codes: IBA biological aspect of ancestor; IEA electronic annotation

Genes annotated directly (1):
- NANS (N-acetylneuraminate synthase): enables, IEA; IBA
